Organism: Gallus gallus
Source: Gene Ontology annotations
Aspect: biological process
Evidence codes: IBA biological aspect of ancestor; IDA direct assay; IEA electronic annotation; ISS sequence or structural similarity

Genes annotated directly (12):
- SOSTDC1 (sclerostin domain containing 1): involved in, IBA; IEA
- SHISA2 (shisa family member 2): involved in, IBA
- C12orf43 (C12orf43 homolog): involved in, IBA
- NKD1 (naked cuticle homolog 1): involved in, IEA; IBA
- FRZB (frizzled related protein): involved in, ISS; IEA
- GRB10 (growth factor receptor bound protein 10): involved in, IBA; IEA
- TRABD2B (TraB domain containing 2B): involved in, IEA; IBA
- SIX3 (SIX homeobox 3): involved in, ISS
- APCDD1 (APC down-regulated 1): involved in, IDA PMID:20393562; IEA; IBA
- RACK1 (receptor for activated C kinase 1): involved in, ISS
- NXN (nucleoredoxin): involved in, IBA; IEA
- SOST (sclerostin): involved in, IBA

Genes annotated directly: involved in, IEA (21):
- SFRP1 (secreted frizzled related protein 1)
- WWOX (WW domain containing oxidoreductase)
- DKK3
- ZNRF3 (zinc and ring finger 3)
- DKK2
- HIC1 (HIC ZBTB transcriptional repressor 1)
- VGLL4 (vestigial like family member 4)
- TRABD2A (TraB domain containing 2A)
- LOC100858629 (dickkopf-related protein 1-like)
- DKK4
- APC
- RNF43 (ring finger protein 43)
- NLK (nemo like kinase)
- SOX30 (SRY-box 30)
- NOTUM (NOTUM, palmitoleoyl-protein carboxylesterase)
- TLE1 (transducin like enhancer of split 1)
- SFRP2 (secreted frizzled related protein 2)
- APC2
- TAX1BP3 (Tax1 binding protein 3)
- APCDD1L (APC down-regulated 1 like)
- DACT1 (dishevelled binding antagonist of beta catenin 1)

Further genes annotated to more specific terms (66):
- FERMT1 (fermitin family member 1)
- LMBR1L (limb development membrane protein 1 like)
- PTPRO (protein tyrosine phosphatase, receptor type O)
- PRICKLE1 (prickle planar cell polarity protein 1)
- AES (amino-terminal enhancer of split)
- SLC9A3R1 (SLC9A3 regulator 1)
- AXIN2 (axin 2)
- NKX2-5 (NK2 homeobox 5)
- AMER1 (APC membrane recruitment protein 1)
- SOX9 (SRY-box 9)
- SOX17 (SRY-box 17)
- NPHP3 (nephrocystin 3)
- CTNNB1 (catenin beta 1)
- CTNNBIP1 (catenin beta interacting protein 1)
- PTPRU (protein tyrosine phosphatase, receptor type U)
- SOX10 (SRY-box 10)
- A0A8V0YYM3
- STK11 (serine/threonine kinase 11)
- BMP2 (bone morphogenetic protein 2)
- FRMD8 (FERM domain containing 8)
- GREM1 (gremlin 1, DAN family BMP antagonist)
- PARK2 (parkin RBR E3 ubiquitin protein ligase)
- A0A8V0YBI2
- WNT11 (Wnt family member 11)
- GLI3 (GLI family zinc finger 3)
- UBAC2 (UBA domain containing 2)
- AMFR (autocrine motility factor receptor)
- RNF213 (ring finger protein 213)
- CAV1 (caveolin 1)
- RNF215 (ring finger protein 215)
- CYLD (CYLD lysine 63 deubiquitinase)
- LIMD1 (LIM domains containing 1)
- RBMS3 (RNA binding motif single stranded interacting protein 3)
- SMAD6 (SMAD family member 6)
- NPHP4 (nephrocystin 4)
- TCF7L2 (transcription factor 7-like 2 (T-cell specific, HMG-box))
- SFRP5 (secreted frizzled related protein 5)
- INVS (inversin)
- LOC100858505 (transducin-like enhancer protein 2-like)
- DAB2IP (DAB2 interacting protein)
- FZD6 (frizzled class receptor 6)
- DAB2 (DAB adaptor protein 2)
- LOC100857637 (transducin-like enhancer protein 1-like)
- SFRP4 (secreted frizzled related protein 4)
- TLE3 (transducin like enhancer of split 3)
- ALPK2 (alpha kinase 2)
- LZTS2 (leucine zipper tumor suppressor 2)
- CSNK1A1 (casein kinase 1 alpha 1)
- LATS1 (large tumor suppressor kinase 1)
- STK4 (serine/threonine kinase 4)
- LRP4 (LDL receptor related protein 4)
- DRAXIN (dorsal inhibitory axon guidance protein)
- NOG (noggin)
- PPP2CA (protein phosphatase 2 catalytic subunit alpha)
- AMER2 (APC membrane recruitment protein 2)
- HDAC1 (histone deacetylase 1)
- BICC1 (BicC family RNA binding protein 1)
- TMEM131L (transmembrane 131 like)
- WWTR1 (WW domain containing transcription regulator 1)
- JADE1 (jade family PHD finger 1)
- AXIN1 (axin 1)
- PFDN5 (prefoldin subunit 5)
- GLI1 (GLI family zinc finger 1)
- A0A8V0X2U4
- TPBGL (trophoblast glycoprotein-like)
- LATS2 (large tumor suppressor kinase 2)

GO term: negative regulation of Wnt signaling pathway
Any process that stops, prevents, or reduces the frequency, rate or extent of the Wnt signaling pathway.
Identifier: GO:0030178
Synonyms: down regulation of frizzled signaling pathway; down regulation of Wnt receptor signaling pathway; down-regulation of frizzled signaling pathway; down-regulation of Wnt receptor signaling pathway; downregulation of frizzled signaling pathway; downregulation of Wnt receptor signaling pathway
Parent terms: is a negative regulation of signal transduction; is a regulation of Wnt signaling pathway
Regulates: negatively regulates Wnt signaling pathway
Child terms with annotated genes: negative regulation of Wnt signaling pathway involved in heart development (1); Wnt receptor catabolic process (3); negative regulation of canonical Wnt signaling pathway (76); negative regulation of non-canonical Wnt signaling pathway (4)
